Growth Disorders
Homo sapiens, Harmonizome dataset CTD Gene-Disease Associations

Link: http://ctdbase.org/detail.go?type=disease&acc=MESH:D006130
Set type: disease
Association: gene-disease associations by manual literature curation
Measurement: association by literature curation

Genes (1665):
LPAR1, ERCC6, AFF4, PTHLH, IGF2, RAB40AL, ATRX, IGFALS, CYP1A2, AHR, RAI1, HMOX1, GH1, SECISBP2, CBL, RNF135, BUB1B, ADAMTSL2, AVPR2, PQBP1, TBX15, MIR17HG, NPPC, FGD1, DNMT3A,
ACHE, TINF2, PIK3CA, SH3PXD2B, IGF1R, CNTN4, FOS, MAPK1, MAPK3, NR3C1, CASP3, TNF, PTGS2, CAT, CASP9, IL6, RELA, BAX, CCND1, CCL2, EGR1, BCL2, IL10, IL1B, CXCL10,
PRL, JUN, ORM1, VCAM1, RRM2, AR, MAPK8, IFNG, FSHB, TTR, VEGFA, NFKB1, CYP1A1, FN1, HSD11B2, TP53, GSTM1, NOS2, HSPB1, IGFBP3, GSK3B, SERPINE1, KDR, CTNNB1, HIF1A,
GPX3, CCNA2, CYP3A4, CYP11A1, SOD1, ECH1, TGFB1, EGFR, IL4, NR1I2, THY1, ICAM1, PLCB4, ATP1A1, PCNA, IGFBP2, POR, CDKN1A, LHB, CCNE1, GSTM2, PARP1, CDKN1B, PDIA3, BCL2L1,
CCND2, APOA1, CCNB1, TJP1, GJA1, CLU, MMP2, AKT1, PER2, CYP2C8, RUNX2, DUSP1, MDM2, BMAL1, ENO2, FAS, CYP1B1, IL2, ABCA1, IL2RA, CCND3, NQO1, IGF1, PRKCG, ITPR1,
NFKBIA, MGST3, HSP90B1, HSPA8, GSTP1, INSR, CRYAB, IDI1, GRIN2B, TSC22D1, F2R, PLAT, TOP2A, NR4A2, CTSL, TPM1, CYCS, CREB1, ADORA1, C3, GPX1, NFE2L2, TUBA4A, ALDH1A1, PPP1R1B,
PTK2B, STAR, HSPA9, COL1A2, HSP90AA1, CALR, ALDH2, MMP9, CXCL8, RGS2, CAP2, CALB1, S100B, PENK, CDH1, SPP1, TNFRSF11B, SERPING1, GSTA4, NR3C2, EPHX2, RUNX1T1, MYH7, ESR1, COCH,
ADHFE1, CCL3, CDC25B, DDIT3, CRH, CYP2B6, PRKCA, NR1I3, CCNB2, SRC, C8B, ADIPOR2, GPD1, IL1RN, MKI67, NOS3, LEF1, ABCB1, CITED2, JUNB, CYP2E1, GAPDH, SULT1A1, ST13, HSP90AB1,
RPSA, BDNF, TRIB3, ALAS1, FLT1, HMGCS1, ACP5, SOD2, HMGCS2, POMC, CD14, ALB, CASP8, ADIPOQ, CFB, KCND3, LEP, CYP7A1, GOT2, TH, ACAA2, LPL, SLC27A1, GFAP, CFI,
AK1, SOCS2, GATA3, GLUL, KIFC1, PDE4DIP, STK38, MAP1B, PHGDH, CYP17A1, NR4A1, CDC20, AGT, ACSL5, SCNN1A, CPS1, GAP43, BIRC3, GSTA2, CSRP1, ATP5F1B, MCM5, NPPB, DNAJA1, FABP5,
PAM, PEBP1, CYP27B1, RPS6KA3, HNF1A, HSPA5, ACSL1, CYP2D6, EPHX1, CIDEA, FMO5, CYP3A5, CYP7B1, PHB1, F11, GALK1, GSTA3, GSTT1, KLF9, ANXA1, ATF3, FAM107A, MAPK14, CYP11B2, COL3A1,
PDE4B, NPY, INSIG1, NEDD4L, HOMER1, HSPA1B, OPRM1, GAD1, QARS, SLC8B1, HSPA4, NDRG1, BAD, MGP, PDGFRA, OCLN, ABCC3, NFIB, LSS, DNAJB9, INS, SGK1, MOG, ACOT1, KCND2,
UBE2C, NAMPT, MSMO1, F3, ENO1, FGF2, GRIN2A, PFKFB1, DDT, GPX4, TFRC, IGFBP1, PGK1, ADARB1, SLC1A5, PPARG, MBP, INHBA, ATF4, SLC2A3, ACTB, ADAM8, ATP5PD, GPR88, GPT,
CPT1A, CASP4, CYP19A1, FOSB, FKBP5, PER1, ODC1, EDN1, UBA1, ALAD, CIB2, MYC, FABP4, FKBP4, AVP, CTSD, PRDX2, SQSTM1, CELSR3, IGFBP5, TKT, CHAC1, HDC, SLC1A3, TAC1,
HSPA1A, BIRC5, TNFSF10, GSK3A, PER3, SPARC, GPAM, DGAT2, CXCL12, PBX1, RELB, UGCG, CP, CDON, RAG1, ASS1, GADD45A, SLC39A10, PDGFRB, CPA2, METRN, LDB3, LPAR2, ANKRD12, HSD11B1,
FGF1, GRIN1, PLA2G4A, TNFSF11, CRLF1, SLC22A7, PLCG1, PRKCE, CALM3, PSMD12, PFKL, CD8A, PTPRD, PKM, CA2, PRKCB, MT2A, HSPD1, PVALB, GFRA1, AMPH, APOBEC1, DRD2, CAMK4, CALM1,
TGFBR1, ABCC2, CYBB, HLA-DQA1, UQCR11, AGTR1, MCM3, CDK2, CSRP2, BUB1, MARCKS, APOB, SLC5A1, RPS19, FABP1, SLC17A7, RGS8, PSAT1, BCL2L11, ASNS, HPRT1, IER3, CAPZB, SEMA6A, CMA1,
NGF, SFRP1, ACO2, TXNIP, KRT8, LRRC26, NEUROD4, SRD5A1, TPI1, AHCY, AHSA1, NPTX1, CCN2, MGST1, KIF20A, GRIA2, CD36, ESR2, RGS9, CYP27A1, TMED5, GRM5, FOXA2, IL18, PON1,
TGFB2, PGR, PVR, CAMK2B, CYP2C19, CDK1, EIF4EBP1, CCL5, TNFSF9, HDAC1, TSHB, ENPP2, HNF4A, CKB, HMGB2, ADORA2A, IL23A, ADH1A, NCF1, VIM, RSRC2, ITPKA, PMS1, MPST, FAM53B,
NOL3, TRIP13, ALDOA, CKAP4, NRN1, KLF13, ACOT4, CYP3A7, ACTC1, RFC3, ARG2, NOX4, NR1H3, APOD, AMPD3, MCM2, SLC10A1, NDUFA5, CD93, RSAD1, HGF, CDCA8, S100A11, ARHGDIA, COL6A3,
MAPT, GSTM3, ACADM, GALM, DDR2, ID2, NOTCH1, HSPE1, ATM, YWHAE, SPC25, SMYD1, PKNOX2, MOGAT1, SHANK2, PDLIM2, RBMS1, AURKB, RHOB, FMO1, TF, OXT, PRLR, BGLAP, PDE5A,
PLXNA2, ALCAM, NDUFA7, HADHA, HJURP, ACSL4, LPIN1, TAGLN, AQP3, PEX1, NTM, PLA2G12A, SSR3, SYP, RORA, BMP4, SCD, PPP3CA, CCNA1, SLC27A2, NFYB, TCN2, SAA2, KCTD14, SLC29A1,
ATP5F1A, GLS, PDK4, THRB, CST6, DPYSL3, GFRA2, KPNA2, PRC1, KIF23, AOX1, LOX, CTSK, HTR1B, GATA4, F5, NABP1, NFE2L1, IL17RB, ALDH9A1, PPP2R2B, DOCK7, DOCK11, SPTLC3, FARSA,
CD74, PPARD, PIK3R1, MFAP4, CLDN2, RRM1, CST3, COL1A1, CPT2, ACOX3, MRM3, TRAM2, ANKRD22, SDS, AK3, FDX1, FCGR2A, GDF10, GSR, STIP1, KIF2C, GAL, HMGCR, DUSP8, PPIB,
SOX11, GABRA1, LIAS, SLC38A10, GMPPA, UHRF1, HERPUD1, ACADS, CRIP2, VEGFD, MAOB, S100A8, KLF5, FYN, HSD17B2, C1S, PDIA6, ACSL6, HTR2A, GPX2, LIN7B, SCN4B, RARA, SLC18A2, IGFBP4,
TPM3, HAL, CYBA, SGMS1, HIGD1A, DLAT, ADM, PLPP3, RAC1, UGT1A1, GLDC, IL33R, ANXA5, GDNF, C1QTNF5, MFAP3L, MCOLN2, STRIP2, CRP, DUSP6, NR1D1, GSTT2, GADD45B, CCNG1, PSMA5,
GPAT3, COL12A1, SPON1, IL2RB, ASPA, PLN, CYP2C9, RAB5B, EEF1A1, GSTO1, STAT3, CEL, PTN, HTR2C, IRS1, NOCT, CCT2, UCHL1, CX3CL1, LTF, MT3, TOR1A, SLC27A4, C1QTNF4, SMPX,
CDCA5, BCL2L2, ACOX2, SLC7A5, MX2, GABBR2, TUBB2B, CYP51A1, ACOX1, HSD17B1, FST, FABP3, CD24, GRM1, IER5, APOE, AGXT2, GABRP, PDE7B, ISCA1, PIM1, EDNRB, STAT1, CDKN2B, MGLL,
TNFAIP2, MDK, NPPA, SERPINB2, VLDLR, ME1, BAK1, SLC30A2, DPH5, MAP6, LRRN3, ETV1, CPLX1, HPCAL4, PLEKHA1, YPEL1, IDH3A, MAOA, ANXA3, MPO, CXCL5, UNG, CCNG2, FASLG, SERPINA1,
SOCS3, ARRB2, PDXK, SLC16A6, SELE, CPA1, CYP2C18, PFDN5, EFNA3, SLC1A6, CEBPB, FKBP1A, CKAP2, ST6GAL1, BARD1, SNCA, LMBRD2, PCK1, TIMP1, XIAP, CXCR4, NEFH, NTRK2, CES1, TCP1,
HADHB, SLC32A1, GNAZ, TSC22D2, ATP5MG, PPARA, CREM, SLC1A2, PLAUR, SMPD3, FABP2, CES3, SELENOP, FOXO1, APOA4, CTSB, BRD8, RPIA, ABHD1, GABPA, RPLP1, WNT3A, RPS16, SATB1, PSMB9,
IL4R, BDKRB1, LEPR, UQCR10, TTLL5, GEM, LCK, CSNK2A1, ABCG2, DAB1, SLC17A6, CHST15, AGPAT2, GRIK2, BNIP2, PARVA, SCD5, NRP1, FGA, IL3, NFIX, FASN, GABRG2, CYP11B1, THPO,
LHX2, PDP2, TMED9, PCYT1A, FGF12, EIF4EBP2, RBM12, SLC40A1, CD44, TATDN1, EIF4EBP3, DLGAP5, COL11A1, KIF1B, EEF2, A2M, SERPINA7, SLC1A4, CBR1, ASIC2, TUBA8, CYP2R1, TNFRSF9, PNPLA2, FOSL1,
ACACB, GPD2, NRG1, CHN2, ANK1, PLPP2, CAMK2G, SYNGR1, PARP14, AQP1, TK1, GPC5, ENO3, BLTP3A, HMGA1, COX4I1, MCM10, ACP7, MAPK9, OR2K2, DGAT1, FABP7, CTH, SCN1A, MAP7,
DACT2, CDC14B, DTNA, LBR, OSBPL1A, SNRK, EGF, ANPEP, NR1H4, PLAU, NOP58, CTNND1, MCF2L, KLF12, MYH6, EGR3, BLVRB, SQLE, WNT5A, SDC2, TBC1D20, GGT6, SGSM2, F2, SLC3A2,
IRF1, C1QB, YWHAZ, ZAP70, TRIM24, GNB2, ZWILCH, BBX, TXNRD1, ZEB1, RGS16, POU5F1, CYP4B1, SLC6A2, HELLS, CKM, NOS1, G6PC1, MTHFD2, GRK3, FOXP2, FGF8, KITLG, ACSL3, MT1A,
MYL1, TNRC18, CHURC1, PRM1, OLIG3, SCGB3A2, OGDHL, SELP, STAT5A, IL12B, LBP, CYP4A11, ASPM, GATA6, ADRB2, CSF2, ITSN1, PPP1R3B, GMFB, ALDH6A1, MTOR, GCLC, TIMMDC1, ZNF274, COL18A1,
ACAT2, PON2, ADA, TGFBR2, ACADSB, TIMM10B, TESK1, CD151, SNX3, P4HA2, GAA, ACOT7, SPC24, FAT3, MAGEE1, BRWD3, TOMM7, DNAH8, MLXIP, OVGP1, ARG1, MAFF, ATP2A2, BNIP3, MSH6,
SST, GLRX, TNFAIP3, OGG1, EEF1A2, PSMD4, DACT1, PRKAB1, ENPP3, GAS7, SACS, VWF, UBC, TCF4, CFL1, MYB, TNFRSF1A, CALCA, PTGDS, RAD51, ELK1, TUBB3, GNG3, XPO7, TRDN,
TUB, KDM6B, USH1C, PPM1J, RPGRIP1, DAPK3, ATP5F1E, HACL1, CPSF1, HDHD2, AZGP1, GLS2, NPR1, ARHGEF7, EFNB1, IL1A, PDIA4, WEE1, LIPC, MET, GRIA1, MAP2, RGCC, NFATC3, PPP1CA,
PFN2, PPAT, ABHD2, MAP2K1, NME4, SPARCL1, GBP1, ABCC1, ARNT, APEX1, ID3, RAN, MAP3K1, PLCB1, ARC, EMP1, FADS1, INPP4A, ARHGAP20, FUT7, LTN1, RUFY2, OTX1, PRTG, CPNE1,
FAM13C, CAMKK2, LIN7A, CAVIN3, PRF1, ITIH4, PLAAT3, NDUFV2, CARTPT, FNBP1, CDKN2A, NTF3, TOP1, CCZ1, ADAM20, NLRP2, PCDHA8, XKR7, CCK, CFTR, TUBA1B, SERPINA6, RASGRP1, HDAC5, BIN1,
ALDH18A1, FSCN1, PSMC6, FIGNL1, CD4, GZMA, ATP2B2, GLI2, HIVEP1, GSTM5, DNMT3B, MAP2K2, SLC7A11, RGS13, KCNC3, JAM3, GOLGA3, FGGY, SGSM3, ENTPD4, ADAT2, ELF4, IL5, GDF15, CCL19,
HNRNPK, ABCG1, GPNMB, SLC20A1, ZEB2, FOSL2, CYP2F1, PLG, TGFBI, TLR4, GCNT2, FCER1G, LY96, ACAA1, NNT, MASP1, ITGAM, CXCL1, PCSK4, HLA-DMB, CLEC4F, ATAD5, PEX16, PRELP, COX6B2,
NSL1, HOXB9, MCOLN1, SPOCK3, FASTKD2, INHBE, CALM2, PLA1A, PSMC3, NAB2, CDA, XDH, PKLR, GRN, TAS2R1, NRP2, STAT5B, INHA, DBN1, IVD, MBL2, PPP1R15A, LIPG, CDK5, SUCLG1,
ATP5MC1, ERN1, CAMK2A, ATPAF1, SYT2, SKA3, PRUNE2, CDH16, STAB2, LHX1, GAK, S1PR5, TMEM38A, PCSK1N, OPCML, BRCA1, PDYN, PTP4A1, DCK, MDH2, DCN, SLC5A5, CASP7, NME2, CELF2,
RYR1, VDAC2, WFDC2, CXCL9, CHORDC1, RNF141, RET, ALPL, EPB41L3, CDH23, GATAD1, MBTD1, TSPAN18, FTSJ1, MTMR7, SLC12A8, CELA2A, NECAB1, FANCD2, COX5A, LRP2, SERPIND1, CEP55, ADH7, FOXQ1,
ZBTB20, CNR1, AREG, ADRA1B, NUPR1, PDK2, HDAC2, MMP13, IKBKB, SPDL1, MOBP, FLNA, PSMD1, GNG8, ABCG5, IRF9, CSN3, UTS2, C9, ANO3, NAT8B, SMIM1, GEMIN6, RO60, RASGRP4,
ARL16, PADI6, FCRL5, PLK1, PEX11A, SMC4, CYP2S1, PSMB2, PNRC1, ACLY, ERBB2, EBPL, PTCH2, PLCL1, GRM3, GAPDHS, CDK4, STX1B, MTF2, LYPD1, PLCD3, NUP98, HSF2, COPZ2, PLK2,
SENP1, EIF5B, ATE1, RCOR3, NDUFV3, GPR37, AK5, OLFML3, DNAJB6, KIF15, ASPH, NSDHL, GREB1, LCN2, EHHADH, EPAS1, BTG2, MGMT, GSTA1, GAD2, MELK, P2RY2, PA2G4, DCX, HCRTR1,
SPCS2, BCL2L14, INSM1, TRIM54, GAR1, OAZ2, RCOR2, PSMD2, GNB3, BABAM2, AKAP10, NACC2, CD320, HES1, AKR7A3, BECN1, KLF4, GSN, ELOVL6, CD59, GRB10, ACKR3, TRAF2, CAPG, UGT1A6,
PRDM9, CACNG7, GALNTL6, BEND4, TMEM132E, SNRNP27, PLEKHJ1, PLIN2, SRD5A2, SCARB1, FOXP1, MT1G, NR2F1, SHCBP1, COQ8A, AKR1D1, EEF2K, MRPL18, EPHA7, MOXD1, HJV, DTNB, GYPC, FNBP4, PEX3,
RERE, UIMC1, SEMA3A, UXS1, ACTA2, HSD17B3, EEF1G, DCLK1, GUCY1B1, GNB1, FBLN1, IL7, TIMP2, UCP2, B2M, PRIM1, RB1, PRDX6, LGALS1, KYNU, ACTG2, DHCR7, PSMD13, CDH8, PADI4,
TTF2, NSFL1C, RBP7, NRXN3, SLC39A11, SLC35B1, CCDC85B, BAZ2B, SAA4, SRSF6, PCBP1, UGT2B17, FDPS, MCM6, BAG1, DHRS4, MX1, PLAGL1, THRA, ZNF7, AURKA, ZBTB39, BRINP3, NKAIN2, ZNF282,
LCA5, GRAMD2A, PSMB4, ADAM12, C8A, SERPINA3, CDH2, TNFRSF10B, PRSS23, GNAL, GNAI2, MAP1LC3B, GOT1, WWP1, PLPBP, EPHA5, GNG7, NCAPG, CPAP, MYL6, GFOD1, ANGPT1, COPE, SPATA20, PHLDA1,
CDKN1C, EBP, ACADL, SFTPB, AVPR1A, ADAM17, SLC7A1, PSAP, ACADVL, SERPINF1, SLC39A8, PSMC5, DNAJB1, GCLM, CDH22, CASP8AP2, GALT, DNASE1, CA8, ART3, CAPZA1, MANEA, SLC27A3, RBM33, MYL7,
NOVA1, RHPN2, SEPTIN4, GCH1, GAMT, HSD17B7, SLC8A1, SLC39A14, CA3, SLC6A6, TEK, APP, IL13, APOA2, AANAT, MFGE8, TPX2, SLC25A20, CASP12, GNAS, ABCC4, HLA-DOB, BORA, WRAP53, PCDHB16,
NINL, AMY2B, PRTN3, UBL4A, SFSWAP, MR1, TOB2, GPRC5C, JCHAIN, BMAL2, CRY2, SATB2, GPRC5B, ALAS2, NCAM1, AHNAK, MAP2K3, SLC22A6, MYBL2, HNRNPA2B1, GSTK1, CEBPA, FDFT1, SULT2A1, FOXO3,
CLN8, EOMES, THNSL2, ETNPPL, TYK2, TENM3, PBX2, DAO, GRHPR, KDM4B, TMEM163, RNF43, RIPK4, LYN, SORD, CENPE, BCAT1, EIF5A, RAF1, RNASE4, RASD1, EGR2, TRAIP, KCNMA1, KLHL24,
ATF5, PTGER3, DTX4, ALDOB, ANKS1B, EFCAB11, GADD45G, KLF6, PCP4, CYP46A1, CORO2A, ROBO2, ASB16, CA7, ZIC4, TMPRSS13, L1TD1, PDGFA, MIF, COMT, NR1D2, CHRNA3, BIK, CREBBP, FCGRT,
RAD54B, TBC1D4, TFEC, MACROD1, GTF2H1, PTPN21, DSCC1, TLN2, VAMP1, RPL41, CLOCK, PPP1R3C, REL, FGF21, ECT2, ECI1, TTK, CES2, CISH, VNN1, EZH2, ACAT1, CIRBP, POLR1B, HBEGF,
KCNJ5, CASP2, PNLIP, AMH, FAM111A, CBX7, ME3, PELO, ATP5MF, VIPR1, FXYD1, CD276, NDUFS8, PTER, COX7A1, SLC4A3, CSF2RA, FNBP1L, PTPRJ, ARHGAP5, KIF5B, PEX5L, EMC6, F7, GSTM4,
PRMT8, NDRG2, RASL10B, UBXN4, INTS11, SCARF1, COPS9, AGBL2, CD96, USP44, CD81, NFATC4, EFHD2, CHRNE, SLC9A3, RBM25, EBF1, PRDM2, G2E3, TNFRSF8, HSPH1, AKT3, DCBLD2, PCYOX1, FGD4,
MAL2, LRBA, TAP1, NT5E, CLDN4, NFYA, RAD51AP1, PSMD8, NRGN, NPL, MAP2K7, MYO1E, TJP3, NCALD, FOLR1, TRIM63, LCAT, ATIC, HS3ST1, CENPN, CENPM, SLC20A2, TMEM69, TIMP3, SYT10,
FCSK, INO80C, LCN12, FAM217B, RPRD1B, TMEM160, TMEM255A, SLC35F3, FOXM1, NRK, RPP21, SNTG1, CELA1, MFF, MAF, ADCY6, CRHR2, SERPINB1, ENDOD1, MMP11, PMVK, POLQ, PSD3, KALRN, GMPS,
CDC42BPA, FRMD4A, SLC38A2, SFN, ANXA2, BBC3, RGS4, PBK, F10, CCNF, CD3D, H2AX, PTEN, ITGB8, NUP153, AVPI1, GABRD, ABHD5, SULT1C2, POLE, DYRK2, LYPLA1, SIRT2, TARS1, MBNL1,
RHOBTB1, ARF6, PNPLA8, HIBADH, CTSS, NFKB2, ACTG1, CXCL2, CCDC116, PIP5K1C, AOC2, PTDSS1, TGFA, RELL2, CYP4V2
